Set: Posterior helix pit
Species: Homo sapiens
Database: Enrichr library DisGeNET
Set type: genes associated with a disease
Resource: https://www.disgenet.org

Genes (10):
CDKN1C EP300 GPC3 GPC4 H19 H19-ICR IGF2 KCNQ1 KCNQ1OT1 NSD1
